# KCNJ14

Organism: Homo sapiens
Source: miEAA, NPInter mature

microRNAs (9):
- hsa-miR-602
- hsa-miR-500a-3p
- hsa-miR-589-3p
- hsa-miR-2110
- hsa-miR-4271
- hsa-miR-873-5p
- hsa-miR-1225-3p
- hsa-miR-3202
- hsa-miR-665
